Organism: Homo sapiens
Source: Enrichr library Rummagene signatures
Set type: gene sets mined from supplementary tables of open-access papers
Resource: https://rummagene.com/

Labelled up (272):
IKZF1, SHISA6, SET, PTPRO, ATP2B3, RPRD1A, UGT3A2, ATXN7L3B, AGAP2, TSHR, CACNG3, CEACAM21, PHIP, PPP1R1A, CDC40, TMEM229A, GPR174, KRTAP10-12, RFXAP, ANKRD63, LMNB1, DOT1L, USP7, KRTAP12-3, KRTAP10-5,
RFX3, BEND4, CNTRL, RMI1, KRTAP12-2, WRN, HMGB2, SCAF4, HNRNPCL4, KBTBD7, SLAIN1, SLITRK3, GABPA, DCC, GTF3C5, TGS1, CACNA1I, FANCC, HDAC2, ATAD5, HNRNPA1L3, ADRB3, CDH23, NDST4, MBTD1,
SMIM8, HNRNPC, TSLIG3B, KRTAP4-11, ANP32A, NPY5R, FANCE, ZBED4, HNRNPA1L2, ANP32B, SRSF3, SIN3A, GABRB2, SEMA4D, PDE1B, KRTAP10-8, RNF122, SLC16A10, AMER2, OTOP1, MATR3, ADRA1A, KRTAP4-5, MMS22L, TMEM74,
KRTAP4-3, TCF4, HS3ST4, NELL2, TCF3, RNASEH2B, ZNF740, ZNF280C, PCDH19, MBD3L4, RASAL3, CEP78, KRTAP10-9, FGF3, TICRR, RAX, TFAP4, HNRNPA1, HNRNPCL2, ANKRD13B, ZCCHC3, BACH2, PRKCB, FBXO45, CASP8AP2,
NUP188, SAFB, ILF3, SMAD1, PCBP2, TPSB2, FZD3, CTCF, SNRPA, OR4E1, TASL, DBX2, ZIC5, PPM1L, CPSF7, BEND3, FBXO5, TAF5, CUX2, SHPRH, BLM, UGT3A1, THEMIS, KRTAP10-11, BCL11B,
FEZF1, WASF1, DAZAP1, N4BP2, APCDD1, CYYR1, ZIC2, ZIC3, TCF12, ABHD17B, ADIPOQ, CPSF6, TDG, ZNF397, RBM10, SIAH3, DKK2, KRTAP8-1, DUSP26, RRP1B, BMP15, ZBTB5, UNCX, RCOR2, KRTAP10-6,
TPTE, SETSIP, ARHGAP19, TCERG1, WAS, MYB, OR2C1, RPUSD2, IRAK1BP1, GTPBP1, HECA, MAP2K5, CTDSPL2, NRF1, OR4A5, TPTE2, ARID1B, DLG2, KLHL8, HNRNPCL1, ARID2, RHOH, TMEFF1, MBD3L2B, NAA16,
ZBTB39, ITM2A, CHAF1A, SNX22, PDE7A, ADRB1, CBX2, SMARCD1, NCKAP1L, PPARGC1B, SLCO5A1, TMSB15A, STRBP, FEM1A, UBXN7, MBD3L5, HNRNPA0, ANKRD46, PENK, UBE3D, BCL7A, SF1, BUB1B, PRRT4, NUP160,
POLE3, KCNK18, EXOSC9, WTAP, TRA2B, ESRRB, SF3A2, CYP4F22, TSPEAR, PAXBP1, HNRNPK, CCDC171, RBMX, CAMSAP1, CENPH, LRRC14B, GTF3C4, KATNA1, MAS1, CLVS2, KRTAP10-2, PSMA8, KCNN1, HSF2, HNRNPD,
JAKMIP2, ADNP2, LIPI, VRK1, CHAT, MBD3L3, REPS1, MAP3K4, GOT1L1, KRTAP10-1, AFF2, GPR63, KCNAB3, SH3GL3, MBD3L2, SSRP1, TPSAB1, DDN, MDN1, NKD2, KDM2B, MYOM2, KRTAP10-10, LOXHD1, OR4A8,
UBTF, RBM11, TGIF2, MCPH1, KHDC3L, PRPSAP2, BHLHE22, ANP32CP, ZSCAN29, MSANTD3-TMEFF1, ELAVL1, LATS1, RIOK1, PLD4, KRTAP10-3, CCDC88C, KIAA1958, ASF1A, OR4E2, KRTAP10-4, MTA2, SKP2

Gene list: PMC8616761-41391 2021 364 MOESM9 ESM.xlsx-Geneset-paclitaxel Up
Study: PMC8616761
